GO term: heme transmembrane transport
Species: Escherichia coli K-12
Database: Gene Ontology annotations
Description: The process in which heme, any compound of iron complexed in a porphyrin (tetrapyrrole) ring, is transported from one side of a membrane to the other by means of some agent such as a transporter or pore.
Identifier: GO:0035351
Synonyms: heme membrane transport
Parent terms: is a heme transport; is a iron ion transmembrane transport
Child terms with annotated genes: heme import across plasma membrane (5)
Aspect: biological process
Evidence codes: IDA direct assay; NAS non-traceable author statement

Genes annotated directly (8):
- cydC (heme ABC transporter subunit CydC): involved in, IDA PMID:37095238
- cydD (heme ABC transporter subunit CydD): involved in, IDA PMID:37095238
- dppA (dipeptide ABC transporter periplasmic binding protein): involved in, NAS PMID:16905647
- dppB (dipeptide ABC transporter membrane subunit DppB): involved in, NAS PMID:16905647
- dppC (dipeptide ABC transporter membrane subunit DppC): involved in, NAS PMID:16905647
- dppD (dipeptide ABC transporter ATP binding subunit DppD): involved in, NAS PMID:16905647
- dppF (dipeptide ABC transporter ATP binding subunit DppF): involved in, NAS PMID:16905647
- mppA (murein tripeptide ABC transporter periplasmic binding protein): involved in, NAS PMID:16905647

Complexes and other annotated entities (2):
- Heme/dipeptide ABC transporter complex, mppA variant: involved in, NAS PMID:16905647
- Heme/dipeptide ABC transporter complex, dppA variant: involved in, NAS PMID:16905647

Further genes annotated to more specific terms (5):
ccmA, ccmB, ccmC, ccmD, ccmE
